Fibroblast, Synovium
Homo sapiens, CellMarker 2.0

Cell Ontology: CL:0000057
Papers: Single-cell analysis of arthritogenic alphavirus-infected human synovial fibroblasts links low abundance of viral RNA to induction of innate immunity and arthralgia-associated gene expression. Emerging microbes & infections 2021 (PMID 34723780) | Notch signalling drives synovial fibroblast identity and arthritis pathology. Nature 2020 (PMID 32499639) | Clock gene expression in different synovial cells of patients with rheumatoid arthritis and osteoarthritis. Acta histochemica 2014 (PMID 25109449) | Defining inflammatory cell states in rheumatoid arthritis joint synovial tissues by integrating single-cell transcriptomics and mass cytometry. Nature immunology 2019 (PMID 31061532)
Tissue: Synovium
Condition: normal

Marker genes (8):
- CD55 (CD55 molecule (Cromer blood group)): experiment (PMID 32499639)
- COL3A1 (collagen type III alpha 1 chain): experiment (PMID 34723780)
- GGT5 (gamma-glutamyltransferase 5): experiment (PMID 32499639)
- ISLR (immunoglobulin superfamily containing leucine rich repeat): experiment (PMID 31061532)
- PDGFRA (platelet derived growth factor receptor alpha): experiment (PMID 31061532)
- PDPN (podoplanin): experiment (PMID 31061532, 32499639)
- THY1 (Thy-1 cell surface antigen): reported as CD90; experiment (PMID 25109449)
- VIM (vimentin): experiment (PMID 34723780)
